Organism: Homo sapiens
Source: Harmonizome dataset GO Molecular Function Annotations 2023
Set type: molecular function
Association: gene-molecular function associations from curated gene annotations
Measurement: association by literature curation

Genes (12):
DKC1, PUS1, PUS10, PUS3, PUS7, PUS7L, PUSL1, RPUSD1, RPUSD2, RPUSD4, TRUB1, TRUB2

Gene list: pseudouridine synthase activity
Catalysis of the reaction: RNA uridine = RNA pseudouridine. Conversion of uridine in an RNA molecule to pseudouridine by rotation of the C1'-N-1 glycosidic bond of uridine in RNA to a C1'-C5. (Gene Ontology, GO_0009982)
Link: http://amigo.geneontology.org/amigo/term/GO:0009982
